Organism: Gallus gallus
Source: Gene Ontology annotations
Aspect: biological process
Evidence codes: IBA biological aspect of ancestor; IDA direct assay; IEA electronic annotation; RCA reviewed computational analysis

Genes annotated directly (5):
- DDR2 (discoidin domain receptor tyrosine kinase 2): involved in, IEA
- FAM20C (FAM20C golgi associated secretory pathway kinase): involved in, IEA
- NT5E (5'-nucleotidase ecto): involved in, IEA
- MEPE (matrix extracellular phosphoglycoprotein): involved in, IEA; IBA
- Q9PRS8: involved in, IDA PMID:15263013; RCA PMID:15762638

Further genes annotated to more specific terms (22):
OTOP1, PTN, LGR4, CLEC3B, ENPP1, ATF4, OC90, PTHLH, SBDS, CER1, PHOSPHO1, BGN, PTH, ANXA2, PRICKLE1, A0A8V0X186, ALPL, ATG4B, IBSP, MMP13, ANKH, IGF1

GO term: biomineral tissue development
Formation of hard tissues that consist mainly of inorganic compounds, and also contain a small amounts of organic matrices that are believed to play important roles in their formation.
Identifier: GO:0031214
Parent terms: is a tissue development; part of animal organ development
Child terms with annotated genes: bone mineralization (18); shell calcification (2); otolith mineralization (4)
